segmentation
Bos taurus, Gene Ontology annotations

The regionalization process that divides an organism or part of an organism into a series of semi-repetitive parts, or segments, often arranged along a longitudinal axis.

Identifier: GO:0035282
Parent terms: is a regionalization
Child terms with annotated genes: somitogenesis (13); blastoderm segmentation (12); segment specification (6); trunk segmentation (1)
Aspect: biological process
Evidence codes: IEA electronic annotation

Genes annotated directly (1):
- DVL2 (dishevelled segment polarity protein 2): involved in, IEA

Further genes annotated to more specific terms (30):
- COBL (cordon-bleu WH2 repeat protein)
- CRB2 (crumbs cell polarity complex component 2)
- DLL1 (delta like canonical Notch ligand 1)
- FOXB1 (forkhead box B1)
- FOXC1 (forkhead box C1)
- FOXC2 (forkhead box C2)
- FZD5 (frizzled class receptor 5)
- IRX1 (iroquois homeobox 1)
- IRX2 (iroquois homeobox 2)
- IRX3 (iroquois homeobox 3)
- LFNG (LFNG O-fucosylpeptide 3-beta-N-acetylglucosaminyltransferase)
- MESP1 (mesoderm posterior bHLH transcription factor 1)
- MESP2 (mesoderm posterior bHLH transcription factor 2)
- NEUROG1 (neurogenin 1)
- NKX3-1 (NK3 homeobox 1)
- NRP2 (neuropilin 2)
- OSR1 (odd-skipped related transcription factor 1)
- PLD6 (phospholipase D family member 6)
- PLXNA2 (plexin A2)
- SEMA3C (semaphorin 3C)
- TASOR (transcription activation suppressor)
- TBX18 (T-box transcription factor 18)
- TDRD1 (tudor domain containing 1)
- TDRD5 (tudor domain containing 5)
- TDRD6 (tudor domain containing 6)
- TDRD7 (tudor domain containing 7)
- TDRKH (tudor and KH domain containing)
- TIFAB (TIFA inhibitor)
- TIGD5 (tigger transposable element derived 5)
- WNT5A (Wnt family member 5A)
